ABarppaaa
Caenorhabditis elegans, Alliance of Genome Resources curated wild-type expression

embryonic cell

Identifier: WBbt:0006736
Parent terms: is a embryonic cell

Genes expressed here (3):
- egl-18 (Putative transcription factor egl-18): (Nematoda Life Stage, in situ reporter) PMID:11532911
- elt-6 (Transcription factor elt-6): (Nematoda Life Stage, in situ reporter) PMID:11532911
- hlh-2 (Helix-loop-helix protein hlh-2): (Nematoda Life Stage, immunohistochemistry) PMID:9187144
